positive regulation of ion transmembrane transporter activity
Homo sapiens, Gene Ontology annotations

Any process that activates or increases the activity of an ion transporter.

Identifier: GO:0032414
Synonyms: positive regulation of ion transporter activity; up regulation of ion transporter activity; up-regulation of ion transporter activity; upregulation of ion transporter activity
Parent terms: is a regulation of transmembrane transporter activity; is a positive regulation of transporter activity; is a positive regulation of monoatomic ion transmembrane transport
Child terms with annotated genes: positive regulation of anion channel activity (1); positive regulation of ATPase-coupled calcium transmembrane transporter activity (1); positive regulation of sodium ion transmembrane transporter activity (7); positive regulation of cation channel activity (21)
Aspect: biological process
Evidence codes: IDA direct assay

Genes annotated directly (1):
- TRPC6 (transient receptor potential cation channel subfamily C member 6): acts upstream of or within, IDA PMID:10998353

Further genes annotated to more specific terms (28):
WNK2 CRACR2A TCAF1 FGF13 ATPSCKMT ACTN4 CASQ1 STAC3 LRRC38 ASPH STAC EDNRA CTSS ATP2A1 TESC NIPSNAP2 STIMATE STIM2 STAC2 CHP1 STIM1 EDN1 LRRC52 CACNB3 WNK3
LRRC55 SCN1B LRRC26
